PTEN hamartoma tumor syndrome
Homo sapiens, GenCC gene-disease validity submissions

Identifier: MONDO:0017623

Genes (1):
- PTEN (phosphatase and tensin homolog): definitive (autosomal dominant, ClinGen) PMID:9356475 PMID:9393738
